Gene list: Multiple Endocrine Neoplasia
Species: Homo sapiens
Database: Harmonizome dataset DisGeNET Gene-Disease Associations
Link: https://www.disgenet.org/browser/0/1/0/C0025267
Set type: disease
Association: gene-disease associations curated from genetic association studies
Measurement: genetic association by data aggregation from genome-wide association and other genetic association studies

Genes (220):
ABO, ACE, ACTB, AIP, AKT1, ALB, AMHR2, APC, APRT, AR, ARR3, ASCL1, ATRX, BCL2, BGLAP, BRCA1, BRCA2, CA9, CADM1, CALB1, CALCA, CAPN1, CASP8, CASR, CCND1,
CD109, CDC73, CDCA7L, CDK4, CDK6, CDKN1A, CDKN1B, CDKN2A, CDKN2B, CDKN2C, CDKN3, CEACAM5, CFTR, CGA, CHGA, CHST4, CIB1, CNMD, COMP, CSF2, CTNNB1, CXADR, CXCL10, CXCR4, CYP24A1,
DAXX, DBH, DCTN6, DEPDC5, DNMT1, DOCK11, EGFR, EGR1, EIF4EBP3, EIF4G1, ELK3, EPAS1, EPHB1, EPHB2, EPO, ESR1, F10, FAU, FGF2, FGF3, FH, FKBP2, FOXA2, FOXN3, FRS2,
FUT4, GAPDH, GAST, GC, GCG, GCM2, GDNF, GFAP, GFRA4, GH1, GHRH, GHRL, GHSR, GLP1R, GNA12, GNAS, GPT, GRN, GSTP1, HNRNPA3, HNRNPF, HP, HRAS, IAPP, IFI27,
IGF1, IL31RA, INS, INTS2, ITGB1, KLF4, KLK6, MAP3K8, MAPK1, MATN3, MAX, MAZ, MBL2, MCAT, MCPH1, MEA1, MEN1, MFAP1, MFHAS1, MMP9, MT1A, MT2A, MTOR, NCOA4, NEUROD1,
NEUROG3, NF1, NPY, NR1I3, NR3C1, NRAS, NTRK1, OSMR, PDE11A, PDE8B, PDX1, PIK3CA, PIK3CB, PIK3CD, PIK3CG, PLCB3, PNMT, POMC, POTEF, POU3F2, POU5F1, PPP1CA, PPP2R5B, PPY, PRKAR1A,
PRL, PRMT5, PSMD9, PTCH1, PTEN, PTH, PTPA, PTPN11, PYGM, RASSF1, RASSF7, RBM47, RBP3, RENBP, RET, RIT2, RPA2, RPL10, RYK, S100A12, SARDH, SCG2, SDHA, SDHB, SDHC,
SDHD, SDS, SEA, SESN2, SF1, SFRP5, SGSM3, SIN3A, SIPA1, SLC16A1, SLC18A1, SLC18A2, SLC29A2, SLC6A2, SLC8A1, SMAD3, SMUG1, SORD, SOS1, SOX2, SPG7, SPHK1, SST, STAT3, SULT1E1,
SUV39H1, TCHP, TGM2, TH, TICAM2, TIMP3, TMED7, TMED7-TICAM2, TP53, TRIM13, TSC2, TTF1, UBN1, UCP1, VDR, VEGFA, VGF, VHL, ZNF22, ZNRD2
